regulation of lymphoid progenitor cell differentiation (GO:1905456)
Mus musculus, miEAA, GO Annotations indirect mature

microRNAs (6):
- mmu-miR-329-3p
- mmu-miR-362-3p
- mmu-miR-466f-3p
- mmu-miR-466i-3p
- mmu-miR-466m-3p
- mmu-miR-466o-3p
